# ceh-10 (Homeobox protein ceh-10)

Organism: Caenorhabditis elegans
Source: TFLink, small- and large-scale evidence

Targets (9):
sra-11, ceh-23, inx-18, hen-1, kal-1, ttx-3, ser-2, ceh-10, cha-1
